Organism: Canis lupus familiaris
Source: Gene Ontology annotations
Aspect: molecular function
Evidence codes: IEA electronic annotation

Genes annotated directly (1):
- ADTRP (androgen dependent TFPI regulating protein): enables, IEA

GO term: FAHFA hydrolase activity
Catalysis of the hydrolysis of the ester bond in a fatty acid ester of a hydroxy fatty acid (FAHFA), yielding a free fatty acid and a hydroxy fatty acid. FAHFAs are a class of endogenous bioactive signaling lipids in which a fatty acid is esterified to a hydroxyl group on a second fatty acid backbone.
Identifier: GO:0120573
Synonyms: fatty-acid ester of hydroxy-fatty-acid hydrolase activity
Parent terms: is a carboxylic ester hydrolase activity
